STK31 (serine/threonine kinase 31)
Homo sapiens, KEA3, BioGRID 2021 library

Content: binding partners from BioGRID

Interacting proteins (5):
- CLK1 (CDC like kinase 1)
- FBXL17 (F-box and leucine rich repeat protein 17)
- NEDD4 (NEDD4 E3 ubiquitin protein ligase)
- SMURF1 (SMAD specific E3 ubiquitin protein ligase 1)
- VIM (vimentin)
